# EGFR downregulation

Organism: Rattus norvegicus
Source: Reactome, Enrichment Map gene sets
Note: members projected from human orthologs

Genes (29):
Sh3gl3 Stam Arhgef7 Btc Cdc42 Rps27a Ubbl1 Cbl Spry1 Egf Sh3kbp1 Epn1 Tgfa Grb2 Areg Sh3gl2 Ptpn3 Hgs Ptpn12 Hbegf Eps15l1 Spry2 Sh3gl1 Egfr Ubc
Ubb Ereg Stam2 Eps15

Identifier: R-RNO-182971.1
